Gene list: hyp12(WBbt:0004376)
Species: Caenorhabditis elegans
Database: WormEnrichr library Anatomic Associations WormBase 2018
Set type: genes associated with an anatomical structure

Genes (23):
btbd-10 nas-37 itr-1 evl-20 vha-17 nas-33 mfb-1 rncs-1 mlt-8 ceh-88 lin-29 hpl-1 eor-1 cri-2 qua-1 smf-3 mlt-10 eor-2 nhr-208 sur-5 nas-36 nhr-206 apl-1
